Yersinia infection (part 1 of 2)
Homo sapiens, miEAA, KEGG mature

microRNAs (1718):
hsa-miR-4701-3p, hsa-miR-214-5p, hsa-miR-668-3p, hsa-miR-6798-5p, hsa-miR-134-5p, hsa-miR-27a-3p, hsa-miR-1972, hsa-miR-6825-5p, hsa-miR-656-3p, hsa-miR-4422, hsa-miR-302a-5p, hsa-miR-758-5p, hsa-miR-378a-5p, hsa-miR-3675-3p, hsa-let-7c-3p, hsa-miR-6738-5p, hsa-miR-6873-5p, hsa-miR-548aj-5p, hsa-miR-4458, hsa-miR-6513-5p, hsa-miR-92b-5p, hsa-miR-3919, hsa-miR-4726-5p, hsa-miR-4769-5p, hsa-miR-7158-3p,
hsa-miR-891a-3p, hsa-miR-1915-3p, hsa-miR-4758-3p, hsa-miR-636, hsa-miR-3173-5p, hsa-miR-339-3p, hsa-miR-548h-5p, hsa-miR-4733-3p, hsa-miR-195-3p, hsa-miR-6763-5p, hsa-miR-4779, hsa-miR-4452, hsa-miR-6783-3p, hsa-miR-8073, hsa-miR-6809-3p, hsa-miR-4726-3p, hsa-miR-376a-3p, hsa-miR-208b-3p, hsa-miR-6891-3p, hsa-miR-185-3p, hsa-miR-920, hsa-miR-6754-5p, hsa-miR-3692-5p, hsa-miR-1908-5p, hsa-miR-6845-5p,
hsa-miR-19a-3p, hsa-miR-374b-3p, hsa-miR-3688-3p, hsa-miR-7162-5p, hsa-miR-548ay-5p, hsa-miR-192-5p, hsa-miR-6880-5p, hsa-miR-5586-5p, hsa-miR-497-5p, hsa-miR-3622a-5p, hsa-miR-6720-5p, hsa-miR-3173-3p, hsa-miR-216b-3p, hsa-miR-643, hsa-miR-6857-5p, hsa-miR-6868-5p, hsa-miR-6826-5p, hsa-miR-4438, hsa-miR-517c-3p, hsa-miR-671-5p, hsa-miR-125b-1-3p, hsa-miR-7157-5p, hsa-miR-20b-3p, hsa-miR-8055, hsa-miR-141-3p,
hsa-miR-5002-5p, hsa-miR-652-3p, hsa-miR-1237-3p, hsa-miR-320d, hsa-miR-7-1-3p, hsa-miR-6887-5p, hsa-miR-1825, hsa-miR-8084, hsa-miR-224-5p, hsa-miR-2681-5p, hsa-miR-6512-3p, hsa-miR-3917, hsa-miR-503-5p, hsa-miR-548a-5p, hsa-miR-3129-5p, hsa-miR-5688, hsa-miR-4642, hsa-miR-6133, hsa-miR-3973, hsa-miR-519b-3p, hsa-miR-623, hsa-miR-6878-3p, hsa-miR-569, hsa-miR-486-5p, hsa-miR-4471,
hsa-miR-4430, hsa-miR-563, hsa-miR-3151-3p, hsa-miR-5695, hsa-miR-3140-3p, hsa-miR-548m, hsa-miR-769-3p, hsa-miR-373-3p, hsa-miR-193a-3p, hsa-miR-660-3p, hsa-miR-764, hsa-miR-6756-5p, hsa-miR-152-3p, hsa-miR-6780a-5p, hsa-miR-4731-5p, hsa-miR-4482-5p, hsa-miR-122b-3p, hsa-miR-6080, hsa-miR-548ar-5p, hsa-miR-140-3p, hsa-miR-6804-3p, hsa-miR-6765-5p, hsa-miR-708-3p, hsa-miR-6766-5p, hsa-miR-4309,
hsa-miR-548i, hsa-miR-7151-3p, hsa-miR-1226-5p, hsa-miR-302a-3p, hsa-miR-483-3p, hsa-miR-6821-3p, hsa-miR-4528, hsa-miR-371b-5p, hsa-miR-7706, hsa-miR-7855-5p, hsa-miR-4713-3p, hsa-miR-548az-3p, hsa-miR-191-3p, hsa-miR-7852-3p, hsa-miR-6814-5p, hsa-miR-769-5p, hsa-miR-5003-5p, hsa-miR-1245a, hsa-miR-6895-3p, hsa-miR-490-5p, hsa-miR-548d-5p, hsa-miR-6883-5p, hsa-miR-144-3p, hsa-miR-6760-3p, hsa-miR-181b-3p,
hsa-miR-4691-3p, hsa-miR-6816-3p, hsa-miR-4423-3p, hsa-miR-6743-5p, hsa-miR-6503-3p, hsa-miR-6781-5p, hsa-miR-500a-5p, hsa-miR-6502-5p, hsa-miR-8081, hsa-miR-6787-3p, hsa-miR-8059, hsa-miR-3619-5p, hsa-miR-1207-5p, hsa-miR-548ab, hsa-miR-367-3p, hsa-miR-2113, hsa-miR-4251, hsa-miR-543, hsa-miR-378b, hsa-miR-3529-3p, hsa-miR-6745, hsa-miR-4323, hsa-miR-374b-5p, hsa-miR-4436b-5p, hsa-miR-5571-5p,
hsa-miR-6779-5p, hsa-miR-891a-5p, hsa-miR-4446-3p, hsa-miR-96-5p, hsa-miR-6870-5p, hsa-miR-515-5p, hsa-miR-4740-5p, hsa-miR-650, hsa-miR-200b-5p, hsa-miR-6715b-3p, hsa-miR-7843-5p, hsa-miR-3178, hsa-miR-106b-3p, hsa-miR-518f-5p, hsa-miR-6758-5p, hsa-miR-892c-5p, hsa-miR-27b-5p, hsa-miR-6785-5p, hsa-miR-1255b-5p, hsa-miR-7150, hsa-miR-2467-3p, hsa-miR-6871-5p, hsa-miR-4778-3p, hsa-miR-4654, hsa-miR-548as-5p,
hsa-miR-4787-5p, hsa-miR-411-3p, hsa-miR-217-5p, hsa-miR-16-5p, hsa-miR-7-2-3p, hsa-miR-3151-5p, hsa-miR-1323, hsa-miR-501-5p, hsa-miR-484, hsa-miR-6840-3p, hsa-miR-1912-3p, hsa-miR-5010-3p, hsa-miR-3668, hsa-miR-1306-5p, hsa-miR-6728-3p, hsa-miR-143-3p, hsa-miR-1292-3p, hsa-miR-3944-5p, hsa-miR-320c, hsa-miR-548z, hsa-miR-224-3p, hsa-miR-561-5p, hsa-miR-4432, hsa-miR-130a-5p, hsa-miR-27a-5p,
hsa-miR-6812-5p, hsa-miR-3911, hsa-miR-6803-5p, hsa-miR-6858-3p, hsa-miR-548x-3p, hsa-miR-626, hsa-miR-4476, hsa-miR-30e-5p, hsa-miR-23b-3p, hsa-miR-6819-3p, hsa-miR-361-3p, hsa-miR-454-3p, hsa-miR-3929, hsa-miR-3121-5p, hsa-miR-6820-3p, hsa-miR-1205, hsa-miR-6731-5p, hsa-miR-4303, hsa-miR-520d-3p, hsa-miR-519e-5p, hsa-miR-7-5p, hsa-miR-6759-3p, hsa-miR-4258, hsa-miR-8054, hsa-miR-6763-3p,
hsa-miR-15a-3p, hsa-miR-6848-5p, hsa-miR-4428, hsa-miR-208a-3p, hsa-miR-7977, hsa-miR-4735-5p, hsa-miR-548c-3p, hsa-miR-548s, hsa-miR-548b-5p, hsa-miR-449c-5p, hsa-miR-6845-3p, hsa-miR-548y, hsa-miR-4739, hsa-miR-517a-3p, hsa-miR-5702, hsa-miR-6821-5p, hsa-miR-4680-3p, hsa-miR-6784-5p, hsa-miR-1911-5p, hsa-miR-580-5p, hsa-miR-548aw, hsa-miR-3614-5p, hsa-miR-4756-5p, hsa-miR-3975, hsa-miR-6750-5p,
hsa-miR-4694-3p, hsa-miR-6815-5p, hsa-miR-1296-3p, hsa-miR-6830-5p, hsa-miR-30b-5p, hsa-miR-4463, hsa-miR-887-5p, hsa-miR-7106-5p, hsa-miR-4650-3p, hsa-miR-6728-5p, hsa-let-7d-5p, hsa-miR-4253, hsa-miR-6854-3p, hsa-miR-8085, hsa-miR-942-5p, hsa-miR-4682, hsa-miR-5585-5p, hsa-miR-6876-5p, hsa-miR-4639-3p, hsa-miR-936, hsa-miR-5690, hsa-miR-4723-5p, hsa-miR-1249-5p, hsa-miR-3198, hsa-miR-3691-5p,
hsa-miR-6769b-3p, hsa-miR-5008-5p, hsa-miR-621, hsa-miR-4481, hsa-miR-4783-5p, hsa-miR-517-5p, hsa-miR-25-5p, hsa-miR-6792-3p, hsa-miR-5589-5p, hsa-miR-661, hsa-miR-525-5p, hsa-miR-513c-3p, hsa-miR-1236-3p, hsa-miR-3664-3p, hsa-miR-181b-2-3p, hsa-miR-7159-3p, hsa-miR-4763-3p, hsa-miR-92b-3p, hsa-miR-3128, hsa-miR-6843-3p, hsa-miR-5006-3p, hsa-miR-4776-3p, hsa-miR-3667-3p, hsa-miR-580-3p, hsa-miR-1180-5p,
hsa-miR-605-3p, hsa-let-7g-5p, hsa-miR-4308, hsa-miR-4753-5p, hsa-miR-4690-3p, hsa-miR-4748, hsa-miR-3187-5p, hsa-miR-8064, hsa-miR-1292-5p, hsa-miR-411-5p, hsa-miR-1297, hsa-miR-641, hsa-miR-5589-3p, hsa-miR-8079, hsa-miR-380-5p, hsa-miR-4721, hsa-miR-6770-5p, hsa-miR-28-5p, hsa-miR-450a-1-3p, hsa-let-7a-3p, hsa-miR-3613-3p, hsa-miR-1185-2-3p, hsa-miR-3166, hsa-miR-5579-3p, hsa-miR-548x-5p,
hsa-miR-129-1-3p, hsa-miR-6877-5p, hsa-miR-302b-5p, hsa-miR-4659a-3p, hsa-miR-6870-3p, hsa-let-7e-5p, hsa-miR-4667-3p, hsa-miR-495-5p, hsa-miR-148b-3p, hsa-miR-3064-3p, hsa-miR-222-5p, hsa-miR-4732-5p, hsa-miR-3183, hsa-miR-455-3p, hsa-miR-3135b, hsa-miR-6804-5p, hsa-miR-4529-5p, hsa-miR-4454, hsa-miR-5001-5p, hsa-miR-4662a-5p, hsa-miR-149-3p, hsa-miR-6514-5p, hsa-miR-6077, hsa-miR-10b-5p, hsa-miR-4496,
hsa-miR-5196-5p, hsa-miR-369-3p, hsa-miR-6851-5p, hsa-miR-616-5p, hsa-miR-1199-5p, hsa-miR-3119, hsa-miR-4643, hsa-miR-130b-5p, hsa-miR-766-5p, hsa-miR-519b-5p, hsa-miR-885-5p, hsa-miR-6761-5p, hsa-miR-4516, hsa-miR-4478, hsa-miR-4725-5p, hsa-miR-338-5p, hsa-miR-3650, hsa-miR-22-3p, hsa-miR-4709-3p, hsa-miR-522-3p, hsa-miR-3972, hsa-miR-6832-5p, hsa-miR-1257, hsa-miR-202-5p, hsa-miR-6717-5p,
hsa-miR-665, hsa-miR-4722-3p, hsa-miR-1268b, hsa-miR-7154-3p, hsa-miR-136-5p, hsa-miR-635, hsa-miR-6130, hsa-miR-770-5p, hsa-miR-1343-5p, hsa-miR-520e-3p, hsa-miR-6881-5p, hsa-miR-3714, hsa-miR-548j-5p, hsa-miR-6824-3p, hsa-miR-449c-3p, hsa-miR-3927-5p, hsa-miR-4485-5p, hsa-miR-4755-3p, hsa-miR-577, hsa-miR-627-3p, hsa-miR-2861, hsa-miR-518f-3p, hsa-miR-642a-5p, hsa-miR-3157-5p, hsa-miR-548k,
hsa-miR-4707-5p, hsa-miR-3913-3p, hsa-miR-3164, hsa-miR-4500, hsa-miR-5591-5p, hsa-miR-1295a, hsa-miR-152-5p, hsa-miR-676-5p, hsa-miR-512-5p, hsa-miR-568, hsa-miR-4677-3p, hsa-miR-5011-5p, hsa-miR-1273h-3p, hsa-miR-4483, hsa-miR-298, hsa-miR-3612, hsa-miR-938, hsa-miR-31-5p, hsa-miR-6818-5p, hsa-miR-6837-3p, hsa-miR-6509-5p, hsa-miR-381-3p, hsa-miR-4680-5p, hsa-miR-5692a, hsa-miR-6846-3p,
hsa-miR-1246, hsa-miR-1296-5p, hsa-miR-18a-5p, hsa-miR-379-3p, hsa-miR-3126-5p, hsa-miR-219b-3p, hsa-miR-557, hsa-miR-378a-3p, hsa-miR-3916, hsa-miR-5701, hsa-miR-5010-5p, hsa-miR-138-2-3p, hsa-miR-6501-5p, hsa-miR-6818-3p, hsa-miR-3074-3p, hsa-miR-297, hsa-miR-5000-5p, hsa-miR-1303, hsa-miR-6752-3p, hsa-miR-15a-5p, hsa-miR-3658, hsa-miR-548a-3p, hsa-miR-3152-3p, hsa-miR-200a-3p, hsa-miR-2115-5p,
hsa-miR-4724-5p, hsa-miR-6869-5p, hsa-miR-762, hsa-miR-548e-5p, hsa-miR-183-3p, hsa-miR-10a-3p, hsa-miR-660-5p, hsa-miR-449b-5p, hsa-miR-4804-3p, hsa-miR-423-5p, hsa-miR-510-5p, hsa-miR-509-5p, hsa-miR-518d-3p, hsa-miR-7161-3p, hsa-miR-508-3p, hsa-miR-329-5p, hsa-miR-23a-3p, hsa-miR-4786-3p, hsa-miR-3978, hsa-miR-23c, hsa-miR-326, hsa-miR-4728-5p, hsa-miR-6848-3p, hsa-miR-671-3p, hsa-miR-4456,
hsa-miR-6742-3p, hsa-miR-4645-5p, hsa-miR-5197-3p, hsa-miR-1827, hsa-miR-9500, hsa-miR-3684, hsa-miR-5572, hsa-miR-4649-3p, hsa-miR-8060, hsa-miR-548ar-3p, hsa-miR-3663-5p, hsa-miR-6833-3p, hsa-miR-301b-3p, hsa-miR-1913, hsa-miR-335-3p, hsa-miR-6726-5p, hsa-miR-559, hsa-miR-3149, hsa-miR-548w, hsa-miR-378e, hsa-miR-548aq-5p, hsa-miR-3180-5p, hsa-let-7a-5p, hsa-miR-211-5p, hsa-miR-7152-3p,
hsa-miR-6744-5p, hsa-miR-5197-5p, hsa-miR-377-5p, hsa-miR-18b-3p, hsa-miR-122-5p, hsa-miR-8485, hsa-miR-4798-3p, hsa-miR-1294, hsa-miR-3127-5p, hsa-miR-4436b-3p, hsa-miR-548ac, hsa-miR-3529-5p, hsa-miR-6511b-3p, hsa-miR-518c-3p, hsa-miR-3691-3p, hsa-miR-4697-3p, hsa-miR-3688-5p, hsa-miR-552-3p, hsa-miR-3614-3p, hsa-miR-1304-3p, hsa-miR-7111-3p, hsa-miR-541-3p, hsa-miR-212-3p, hsa-miR-6771-5p, hsa-miR-9-3p,
hsa-miR-3927-3p, hsa-miR-6867-3p, hsa-miR-6513-3p, hsa-miR-3190-5p, hsa-miR-5000-3p, hsa-miR-372-3p, hsa-miR-6764-3p, hsa-miR-3912-5p, hsa-miR-130a-3p, hsa-miR-5681b, hsa-miR-3918, hsa-miR-2682-3p, hsa-miR-17-3p, hsa-miR-5700, hsa-miR-4492, hsa-miR-1225-3p, hsa-miR-20b-5p, hsa-miR-6786-3p, hsa-miR-708-5p, hsa-miR-95-5p, hsa-miR-197-3p, hsa-miR-3692-3p, hsa-miR-6885-3p, hsa-miR-4455, hsa-miR-4267,
hsa-miR-219a-2-3p, hsa-miR-6875-5p, hsa-miR-92a-2-5p, hsa-miR-2054, hsa-miR-4695-5p, hsa-miR-4521, hsa-miR-1273h-5p, hsa-miR-939-5p, hsa-miR-6799-5p, hsa-miR-524-3p, hsa-miR-187-5p, hsa-miR-591, hsa-miR-6736-5p, hsa-miR-34b-5p, hsa-miR-548au-3p, hsa-miR-3926, hsa-miR-191-5p, hsa-miR-653-5p, hsa-miR-373-5p, hsa-miR-6865-3p, hsa-miR-520a-3p, hsa-miR-6883-3p, hsa-miR-6748-3p, hsa-miR-130b-3p, hsa-miR-552-5p,
hsa-miR-330-5p, hsa-miR-4519, hsa-miR-5590-3p, hsa-miR-6831-3p, hsa-miR-4795-5p, hsa-miR-193b-3p, hsa-miR-223-3p, hsa-miR-4420, hsa-miR-539-5p, hsa-miR-3605-5p, hsa-miR-105-5p, hsa-miR-30b-3p, hsa-miR-873-5p, hsa-miR-5571-3p, hsa-miR-4469, hsa-miR-4660, hsa-miR-6888-5p, hsa-miR-6808-3p, hsa-miR-379-5p, hsa-miR-126-5p, hsa-miR-489-3p, hsa-miR-5189-5p, hsa-miR-548av-5p, hsa-miR-122b-5p, hsa-miR-624-3p,
hsa-miR-27b-3p, hsa-miR-5002-3p, hsa-miR-6128, hsa-miR-518e-5p, hsa-miR-4773, hsa-miR-7152-5p, hsa-miR-6873-3p, hsa-miR-4638-5p, hsa-miR-4311, hsa-miR-584-5p, hsa-miR-4703-3p, hsa-miR-4685-5p, hsa-miR-6743-3p, hsa-let-7b-5p, hsa-miR-548au-5p, hsa-miR-154-3p, hsa-miR-6716-5p, hsa-miR-892a, hsa-miR-627-5p, hsa-miR-1284, hsa-miR-6828-5p, hsa-miR-196a-3p, hsa-miR-607, hsa-miR-1910-5p, hsa-miR-338-3p,
hsa-miR-3622b-3p, hsa-miR-3616-3p, hsa-miR-6772-5p, hsa-miR-3158-5p, hsa-miR-548bb-3p, hsa-miR-30c-5p, hsa-miR-8056, hsa-miR-106b-5p, hsa-miR-4647, hsa-miR-145-5p, hsa-miR-135b-5p, hsa-miR-548t-3p, hsa-miR-548v, hsa-miR-1183, hsa-miR-516b-3p, hsa-miR-4724-3p, hsa-miR-6791-5p, hsa-miR-548j-3p, hsa-miR-452-3p, hsa-miR-744-3p, hsa-miR-410-3p, hsa-miR-4320, hsa-miR-3934-5p, hsa-miR-370-5p, hsa-miR-6762-5p,
hsa-miR-7109-3p, hsa-miR-6793-3p, hsa-miR-1229-3p, hsa-miR-1238-3p, hsa-miR-8082, hsa-miR-892b, hsa-miR-4301, hsa-miR-151b, hsa-miR-5681a, hsa-miR-302c-5p, hsa-miR-6823-5p, hsa-miR-3194-5p, hsa-miR-6735-5p, hsa-miR-3925-5p, hsa-miR-8080, hsa-miR-1252-3p, hsa-miR-4531, hsa-miR-4675, hsa-miR-539-3p, hsa-miR-4753-3p, hsa-miR-4518, hsa-miR-5195-3p, hsa-miR-4524a-3p, hsa-miR-3664-5p, hsa-miR-1260b,
hsa-miR-193b-5p, hsa-miR-628-5p, hsa-miR-5007-3p, hsa-miR-4799-5p, hsa-miR-6894-5p, hsa-miR-6877-3p, hsa-miR-3925-3p, hsa-miR-139-5p, hsa-miR-3606-3p, hsa-miR-29c-3p, hsa-miR-6887-3p, hsa-miR-548ap-3p, hsa-miR-4424, hsa-miR-5089-5p, hsa-miR-496, hsa-miR-4509, hsa-miR-205-3p, hsa-miR-4755-5p, hsa-miR-6760-5p, hsa-miR-3928-3p, hsa-miR-3065-5p, hsa-miR-4524b-3p, hsa-miR-19b-1-5p, hsa-miR-4768-5p, hsa-miR-450a-5p,
hsa-miR-542-3p, hsa-miR-6859-5p, hsa-miR-125a-5p, hsa-miR-514b-3p, hsa-miR-216a-5p, hsa-miR-423-3p, hsa-miR-3137, hsa-miR-6751-5p, hsa-miR-5089-3p, hsa-miR-548ah-5p, hsa-miR-1910-3p, hsa-miR-181a-5p, hsa-miR-1976, hsa-miR-3912-3p, hsa-miR-5693, hsa-miR-501-3p, hsa-miR-4741, hsa-miR-603, hsa-miR-371a-5p, hsa-miR-654-5p, hsa-miR-2276-5p, hsa-miR-6508-5p, hsa-miR-128-2-5p, hsa-miR-8072, hsa-miR-30d-3p,
hsa-miR-6165, hsa-miR-508-5p, hsa-miR-221-3p, hsa-miR-26b-5p, hsa-miR-6134, hsa-miR-4451, hsa-miR-548am-3p, hsa-miR-8053, hsa-miR-7107-5p, hsa-miR-6865-5p, hsa-miR-1233-3p, hsa-miR-126-3p, hsa-miR-4668-3p, hsa-miR-6764-5p, hsa-miR-6773-3p, hsa-miR-3672, hsa-miR-519a-3p, hsa-miR-337-3p, hsa-miR-6785-3p, hsa-miR-3649, hsa-miR-5591-3p, hsa-miR-4299, hsa-miR-30c-1-3p, hsa-miR-26a-2-3p, hsa-miR-5685,
hsa-miR-6890-3p, hsa-miR-6086, hsa-miR-3191-5p, hsa-miR-5186, hsa-miR-300, hsa-miR-924, hsa-miR-4786-5p, hsa-miR-6813-5p, hsa-miR-497-3p, hsa-let-7f-1-3p, hsa-miR-4304, hsa-let-7i-3p, hsa-miR-7109-5p, hsa-miR-450a-2-3p, hsa-miR-644a, hsa-miR-142-5p, hsa-miR-429, hsa-miR-4744, hsa-miR-4508, hsa-miR-214-3p, hsa-miR-4277, hsa-miR-335-5p, hsa-miR-129-5p, hsa-miR-6736-3p, hsa-miR-4719,
hsa-miR-6771-3p, hsa-miR-548o-3p, hsa-miR-4761-5p, hsa-miR-4671-3p, hsa-miR-2115-3p, hsa-miR-8062, hsa-miR-548at-5p, hsa-miR-4477a, hsa-miR-519c-3p, hsa-miR-181d-5p, hsa-miR-4524a-5p, hsa-miR-1267, hsa-miR-24-1-5p, hsa-miR-342-5p, hsa-miR-4717-3p, hsa-miR-3202, hsa-miR-495-3p, hsa-miR-494-3p, hsa-miR-3922-5p, hsa-miR-500a-3p, hsa-miR-4254, hsa-miR-3065-3p, hsa-miR-663a, hsa-miR-4306, hsa-miR-362-3p,
hsa-miR-5581-5p, hsa-miR-7853-5p, hsa-miR-25-3p, hsa-miR-6507-3p, hsa-miR-6827-5p, hsa-miR-1234-3p, hsa-miR-98-5p, hsa-miR-6815-3p, hsa-miR-1289, hsa-miR-331-5p, hsa-miR-380-3p, hsa-miR-2117, hsa-miR-187-3p, hsa-miR-196b-5p, hsa-miR-4482-3p, hsa-miR-4712-3p, hsa-miR-3667-5p, hsa-miR-33a-5p, hsa-miR-148a-5p, hsa-miR-6831-5p, hsa-let-7f-2-3p, hsa-miR-7155-5p, hsa-miR-3139, hsa-miR-4315, hsa-miR-4713-5p,
hsa-miR-4633-5p, hsa-miR-877-3p, hsa-miR-6090, hsa-miR-93-3p, hsa-miR-4708-5p, hsa-miR-622, hsa-miR-595, hsa-miR-4470, hsa-miR-4801, hsa-miR-3646, hsa-miR-302d-5p, hsa-miR-6777-5p, hsa-miR-4307, hsa-miR-509-3-5p, hsa-miR-6852-5p, hsa-miR-133b, hsa-miR-4539, hsa-miR-4423-5p, hsa-miR-3150b-3p, hsa-miR-378g, hsa-miR-1301-5p, hsa-miR-375-3p, hsa-miR-3152-5p, hsa-miR-585-5p, hsa-miR-1251-3p
